Organism: Mus musculus
Source: Gene Ontology annotations
Aspect: biological process
Evidence codes: IMP mutant phenotype

Genes annotated directly (1):
- Dab1 (disabled 1): acts upstream of or within, IMP PMID:15091337

GO term: cell-cell adhesion involved in neuronal-glial interactions involved in cerebral cortex radial glia guided migration
The interaction between two cells that modulates the association of a neuronal cell and a glial cell involved in glial-mediated radial cell migration in the cerebral cortex.
Identifier: GO:0021813
Synonyms: cell-cell adhesion involved in neuronal-glial interactions involved in cerebral cortex glial-mediated radial migration
Parent terms: is a cell-cell adhesion; part of neuronal-glial interaction involved in cerebral cortex radial glia guided migration
